Organism: Danio rerio
Source: Alliance of Genome Resources disease annotations
Evidence codes: IEA electronic annotation

Associated genes (2):
- stag2a (STAG2 cohesin complex component a): implicated via orthology, IEA based on STAG2 (Hsa)
- stag2b (STAG2 cohesin complex component b): implicated via orthology, IEA based on STAG2 (Hsa)

Disease: Mullegama-Klein-Martinez syndrome
A syndromic X-linked intellectual disability characterized by global developmental delay with impaired intellectual development and poor speech and commonly associated with ear abnormalities, hearing loss, and dysmorphic facial features that has material basis in heterozygous or hemizygous mutation in the STAG2 gene on chromosome Xq25.
Identifier: DOID:0111845
Synonyms: MKMS; NEDXCF; X-linked neurodevelopmental disorder with craniofacial abnormalities
Parent terms: is a syndromic X-linked intellectual disability; is a X-linked recessive disease; is a Craniofacial Abnormalities
